Organism: Homo sapiens
Source: Harmonizome dataset DisGeNET Gene-Disease Associations
Set type: disease
Association: gene-disease associations curated from genetic association studies
Measurement: genetic association by data aggregation from genome-wide association and other genetic association studies

Genes (68):
- ABCB1 (ATP binding cassette subfamily B member 1)
- ADIPOQ (adiponectin, C1Q and collagen domain containing)
- AGRP (agouti related neuropeptide)
- ALDH1A1 (aldehyde dehydrogenase 1 family member A1)
- ATP8A2 (ATPase phospholipid transporting 8A2)
- BDNF (brain derived neurotrophic factor)
- BRD2 (bromodomain containing 2)
- CCND1 (cyclin D1)
- CHODL (chondrolectin)
- CIT (citron rho-interacting serine/threonine kinase)
- CLOCK (clock circadian regulator)
- CNR1 (cannabinoid receptor 1)
- COMT (catechol-O-methyltransferase)
- CTNNBIP1 (catenin beta interacting protein 1)
- DPP4 (dipeptidyl peptidase 4)
- DRD2 (dopamine receptor D2)
- DRD4 (dopamine receptor D4)
- DST (dystonin)
- EHMT1 (euchromatic histone lysine methyltransferase 1)
- ESR1 (estrogen receptor 1)
- ESR2 (estrogen receptor 2)
- FAAH (fatty acid amide hydrolase)
- FTO (FTO alpha-ketoglutarate dependent dioxygenase)
- GCG (glucagon)
- GGCT (gamma-glutamylcyclotransferase)
- GH1 (growth hormone 1)
- GHRL (ghrelin and obestatin prepropeptide)
- GHSR (growth hormone secretagogue receptor)
- GLP1R (glucagon like peptide 1 receptor)
- GPT (glutamic--pyruvic transaminase)
- HTR1A (5-hydroxytryptamine receptor 1A)
- HTR1B (5-hydroxytryptamine receptor 1B)
- HTR2A (5-hydroxytryptamine receptor 2A)
- HTR2C (5-hydroxytryptamine receptor 2C)
- HTR3A (5-hydroxytryptamine receptor 3A)
- HTR3B (5-hydroxytryptamine receptor 3B)
- IGF1 (insulin like growth factor 1)
- IGF2 (insulin like growth factor 2)
- KRT7 (keratin 7)
- LEP (leptin)
- MBOAT4 (membrane bound ghrelin O-acyltransferase MBOAT4)
- MC4R (melanocortin 4 receptor)
- MCL1 (MCL1 apoptosis regulator, BCL2 family member)
- MMP9 (matrix metallopeptidase 9)
- NKAIN3 (sodium/potassium transporting ATPase interacting 3)
- NR3C1 (nuclear receptor subfamily 3 group C member 1)
- NT5C1B (5'-nucleotidase, cytosolic IB)
- NTRK2 (neurotrophic receptor tyrosine kinase 2)
- OCA2 (OCA2 melanosomal transmembrane protein)
- OPN1SW (opsin 1, short wave sensitive)
- OR2AG1 (olfactory receptor family 2 subfamily AG member 1)
- OXTR (oxytocin receptor)
- PEA15 (proliferation and apoptosis adaptor protein 15)
- PYY (peptide YY)
- SCLY (selenocysteine lyase)
- SHBG (sex hormone binding globulin)
- SLC2A1 (solute carrier family 2 member 1)
- SLC6A3 (solute carrier family 6 member 3)
- SLC6A4 (solute carrier family 6 member 4)
- SNCA (synuclein alpha)
- ST8SIA4 (ST8 alpha-N-acetyl-neuraminide alpha-2,8-sialyltransferase 4)
- SULT1A1 (sulfotransferase family 1A member 1)
- SYTL5 (synaptotagmin like 5)
- TAL1 (TAL bHLH transcription factor 1, erythroid differentiation factor)
- TBC1D9 (TBC1 domain family member 9)
- TPH1 (tryptophan hydroxylase 1)
- WASF3 (WASP family member 3)
- ZGLP1 (zinc finger GATA like protein 1)

Gene list: Bulimia Nervosa
An eating disorder that is characterized by a cycle of binge eating (BULIMIA or bingeing) followed by inappropriate acts (purging) to avert weight gain. Purging methods often include self-induced VOMITING, use of LAXATIVES or DIURETICS, excessive exercise, and FASTING. (Experimental Factor Ontology, EFO_0005204)
Link: https://www.disgenet.org/browser/0/1/0/C2267227
